Organism: Homo sapiens
Source: Enrichr library Orphanet Augmented 2021
Set type: genes associated with a disease
Resource: http://www.orphadata.org/

Genes (105):
POPDC3, SYDE1, SMYD1, IQGAP3, RBM24, PIMREG, DCBLD2, KIRREL1, TNNI3, TEAD4, TPM1, ACTC1, NCKAP1, TRIM45, B4GALT2, PACSIN3, TEAD1, ADPRHL1, MID1, YAP1, MYOZ2, PHKA1, PTPN21, GPX8, HACD1,
AMOTL2, SCN5A, MTCL1, AJUBA, CGB7, FKBP10, STC2, HSPB3, NES, MYPN, GPC1, DNAAF3, COL4A5, KANK2, NXN, PLCD3, LAMC1, GTF2IRD1, GNG12, TNNT1, BCAR1, TENT5B, ENAH, LARP6, PTPN14,
FHL2, JPH2, ADAMTS15, SIX4, GLI2, DAG1, TNNT2, PFKM, ANKRD1, RBFOX2, PCGF2, MYH6, RAI14, TENM3, SMPX, ANTXR1, PITX2, MAGI1, LRP4, PPIC, DEPDC1, OBSL1, HRC, RHBDF1, FLNC,
KIF7, CCN1, CAVIN4, LAMB1, CAVIN1, ANLN, FZD7, TNNC1, LAPTM4B, SERPINH1, TEAD2, COL4A6, TJP1, MPP3, GJC1, FERMT2, TPM2, KIF20A, FHOD3, KAZALD1, CAP2, CALU, FAT1, EPHA2, CHST3,
TTC23, CDR2L, BDNF, PRKAA2, TEAD3

Gene list: Familial isolated restrictive cardiomyopathy ORPHA:75249
